# Uncomplicated Pyelonephritis

Organism: Homo sapiens
Source: Harmonizome dataset DisGeNET Gene-Disease Associations
Set type: disease
Association: gene-disease associations curated from genetic association studies
Measurement: genetic association by data aggregation from genome-wide association and other genetic association studies

Genes (10):
- ACP3 (acid phosphatase 3)
- ASAP1 (ArfGAP with SH3 domain, ankyrin repeat and PH domain 1)
- ASAP2 (ArfGAP with SH3 domain, ankyrin repeat and PH domain 2)
- MRPS30 (mitochondrial ribosomal protein S30)
- MTPAP (mitochondrial poly(A) polymerase)
- NPHS1 (NPHS1 adhesion molecule, nephrin)
- PAPOLA (poly(A) polymerase alpha)
- PDAP1 (PDGFA associated protein 1)
- REG3A (regenerating family member 3 alpha)
- TUSC2 (tumor suppressor 2, mitochondrial calcium regulator)

Link: https://www.disgenet.org/browser/0/1/0/C4524264
